Disease: imperforate anus
Species: Homo sapiens
Database: Rat Genome Database disease ontology annotations
Description: A congenital abnormality characterized by the persistence of the anal membrane, resulting in a thin membrane covering the normal ANAL CANAL. Imperforation is not always complete and is treated by surgery in infancy. This defect is often associated with NEURAL TUBE DEFECTS; MENTAL RETARDATION; and DOWN SYNDROME.
Identifier: DOID:10488
Synonyms: anal atresia; anal atresias; congenital atresia of anus; congenital or infantile occlusion of anus
Parent terms: is a physical disorder; is a anus disease; is a Anorectal Malformations
Child terms with annotated genes: Townes-Brocks syndrome (2); IVIC syndrome (1); VACTERL association (23); Johanson-Blizzard syndrome (1); FG syndrome (3); Oculootofacial Dysplasia (1)
Evidence codes: EXP inferred from experiment; IAGP association of genotype and phenotype

Genes annotated directly (20):
- HDAC8 (histone deacetylase 8): IAGP from ClinVar PMID:20301283
- MED13 (mediator complex subunit 13): IAGP from ClinVar PMID:25741868
- RAD51 (RAD51 recombinase): IAGP from ClinVar PMID:25741868
- SALL1 (spalt like transcription factor 1): IAGP from ClinVar PMID:10533063
- TMEM208 (transmembrane protein 208): IAGP from ClinVar PMID:25741868
- ROBO1 (roundabout guidance receptor 1): IAGP from ClinVar PMID:25741868
- ALX4 (ALX homeobox 4): IAGP from ClinVar PMID:19692347
- AMER1 (APC membrane recruitment protein 1): IAGP from ClinVar PMID:25741868
- FGFR2 (fibroblast growth factor receptor 2): IAGP from ClinVar PMID:15523615
- PIGN (phosphatidylinositol glycan anchor biosynthesis class N): IAGP from ClinVar PMID:25741868
- DNHD1 (dynein heavy chain domain 1): IAGP from ClinVar PMID:25741868
- CEP120 (centrosomal protein 120): IAGP from ClinVar PMID:25251415; IAGP from ClinVar PMID:25741868
- TBX6 (T-box transcription factor 6): IAGP from ClinVar PMID:28492532
- UBR1 (ubiquitin protein ligase E3 component n-recognin 1): IAGP from ClinVar; IAGP from ClinVar PMID:24599544
- KMT2D (lysine methyltransferase 2D): IAGP from ClinVar PMID:25741868
- TAF1 (TATA-box binding protein associated factor 1): IAGP from ClinVar PMID:25741868
- CUL9 (cullin 9): IAGP from ClinVar PMID:25741868
- RHOA (ras homolog family member A): IAGP from ClinVar PMID:25741868
- CTNNB1 (catenin beta 1): IAGP from ClinVar PMID:25741868
- PCSK5 (proprotein convertase subtilisin/kexin type 5): EXP from CTD PMID:18519639

Genes annotated directly: IAGP from ClinVar (4):
FAT4 RECQL4 CHD4 MAP4K4

Further genes annotated to more specific terms (27):
QSOX1, HOXD13, DYNC2H1, BAZ1A, SHH, CASK, LOXHD1, FLNA, CPLANE2, DACT1, TXNL4A, GLI3, TUBB4A, MED12, FN1, MYH14, GLI2, FANCB, CDH23, TBC1D32, FOXF1, SHANK1, PTEN, SALL4, ZIC3,
IFT172, TRAP1
